Lyophyllum shimeji: curated Gene Ontology annotations
Source: UniProt-GOA
Evidence codes: IDA direct assay; IMP mutant phenotype

defense response to fungus (biological process, GO:0050832)
- C0HLZ4 (Ribosome-inactivating protein lyophyllin): involved in, IDA PMID:11556814
- C0HM10 (Antifungal protein Lap): involved in, IDA PMID:11556814

rRNA N-glycosylase activity (molecular function, GO:0030598)
- C0HLZ4: enables, IDA PMID:11556814; enables, IMP PMID:34769028
